# phagophore assembly site membrane

Organism: Saccharomyces cerevisiae S288C
Source: Gene Ontology annotations
Aspect: cellular component
Evidence codes: EXP inferred from experiment; IBA biological aspect of ancestor; IDA direct assay; IEA electronic annotation; NAS non-traceable author statement

A cellular membrane associated with the phagophore assembly site.

Genes annotated directly (19):
- ATG14 (Atg14p): located in, NAS PMID:24165940; IEA
- ATG38 (Atg38p): located in, NAS PMID:24165940; IEA
- ATG39 (Atg39p): located in, EXP PMID:26040717; IEA
- ATG11 (autophagy protein ATG11): is active in, IBA | located in, IEA
- VPS30 (beclin 1): located in, EXP PMID:23878393; NAS PMID:24165940; IEA
- ATG12 (Atg12p): is active in, IBA | located in, NAS PMID:11897782; IEA
- VPS15 (ubiquitin-binding serine/threonine protein kinase VPS15): located in, NAS PMID:24165940
- HSV2 (phosphatidylinositol-3,5-bisphosphate binding protein HSV2): is active in, IBA
- ATG21 (Atg21p): is active in, IBA
- YPT1 (Rab family GTPase YPT1): located in, EXP PMID:20375281; IEA
- ATG2 (Atg2p): located in, EXP PMID:11382761; EXP PMID:14723849; EXP PMID:17295840; EXP PMID:18586673; 3 more
- VPS34 (phosphatidylinositol 3-kinase VPS34): located in, NAS PMID:24165940
- ATG40 (Atg40p): located in, EXP PMID:26040717; IEA
- ATG16 (Atg16p): located in, NAS PMID:11897782; IEA
- ATG1 (serine/threonine protein kinase ATG1): is active in, IBA | located in, IEA
- ATG9 (autophagy protein ATG9): located in, EXP PMID:14723849; EXP PMID:15138258; EXP PMID:16874040; EXP PMID:17135291; 11 more
- ATG18 (phosphoinositide binding protein ATG18): is active in, IBA | located in, EXP PMID:14723849; EXP PMID:16876790; EXP PMID:18497569; EXP PMID:18586673; 3 more
- SNX4 (Snx4p): located in, EXP PMID:12048214; IEA
- ATG5 (Atg5p): is active in, IBA | located in, NAS PMID:11897782; IEA

Genes annotated directly: located in, IEA (9):
ATG17, ATG19, ATG32, ATG23, ATG34, ATG41, ATG27, ATG10, ATG20

Complexes and other annotated entities (3):
- ATG12-ATG5-ATG16 complex: located in, NAS PMID:11897782
- ATG2-ATG18 complex: located in, IDA PMID:23230146
- Phosphatidylinositol 3-kinase complex, class III, type I: located in, NAS PMID:24165940

Further genes annotated to more specific terms (1):
- ATG7 (Atg7p)

Identifier: GO:0034045
Synonyms: PAS membrane
Parent terms: is a membrane; part of phagophore assembly site
Child terms with annotated genes: ATG2-ATG18 complex (2); extrinsic component of phagophore assembly site membrane (2)
